# amino acid transport

Organism: Homo sapiens
Source: Harmonizome dataset GO Biological Process Annotations 2015
Set type: biological process

The directed movement of amino acids, organic acids containing one or more amino substituents, into, out of or within a cell, or between cells, by means of some agent such as a transporter or pore. (Gene Ontology, GO_0006865)

Genes (119):
SLC36A3, SLC25A22, SLC3A2, SLC17A8, SLC15A4, SLC6A14, SLC6A9, SLC38A4, SLC25A15, XK, SLC38A11, STXBP1, GIPC1, SERINC2, SLC7A6, VAMP2, HTT, SLC7A11, CACNB4, SLC1A5, SLC6A1, FOLR1, SLC6A7, UNC13B, SLC38A9,
SLC6A17, SLC46A1, SLC7A5, GRM2, CLN3, PDPN, SLC32A1, SLC43A2, SLC7A9, SLC7A4, SLC6A11, SERINC1, CACNA1A, SLC6A5, SLC19A2, GLS, SLC16A12, KCNJ10, SLC36A4, BDNF, SLC38A6, SLC1A3, SLC7A1, SLC11A1, PRAF2,
CLN8, SLC25A26, SLC16A10, SLC7A10, SLC17A5, NTRK2, SLC38A10, SLC7A3, RAB3A, SLC1A4, CTNS, SLC38A5, SNAP25, CPLX1, FOLR3, SLC6A19, SLC25A12, PEX3, SLC6A13, SLC38A7, SERINC5, SLC1A6, PPFIA4, SLC25A32, SLC3A1,
GLS2, SLC66A1, SLC7A13, SYT1, SLC38A8, SLC38A1, SLC1A2, SLC36A2, PPFIA3, SLC36A1, NFKBIE, PPFIA1, SLC7A2, STX1A, SH3BP4, SLC19A1, MYO6, SLC38A3, APBA1, SLC25A13, SLC6A6, SLC7A14, PPFIA2, RIMS1, SLC17A6,
SLC7A8, SLC6A15, ARL6IP5, SLC6A8, SERINC3, SLC1A1, SLC6A12, SLC6A18, SLC7A7, FOLR2, OCA2, SLC6A20, SLC43A1, TRPC4, PSEN1, SLC17A7, TSPOAP1, SLC1A7, SLC38A2

Link: http://amigo.geneontology.org/amigo/term/GO:0006865
